Phenotype: septated vegetative cell
Species: Schizosaccharomyces pombe
Database: PomBase single-locus phenotype annotations
Description: A physical cellular phenotype observed in the vegetative growth phase of the life cycle in which the cell contains one or more septa.
Identifier: FYPO:0002342
Synonyms: septated cell during vegetative growth; septum present during vegetative growth
Parent terms: is a septated cell
Child terms with annotated genes: multiseptate vegetative cell (155); monoseptate (1); inviable normal volume septated spheroid vegetative cell (3); viable curved stubby septated vegetative cell (1); inviable septated vegetative cell with abnormal cell morphology (59); monoseptate vegetative cell with binucleate and anucleate compartments (32); binucleate monoseptate cell with mitotic cell cycle arrest before cell separation (9); elongated septated vegetative cell (150); septated spheroid vegetative cell (7); septated mononucleate vegetative cell with mislocalized nucleus and anucleate compartment (9); mononucleate monoseptate vegetative cell with anucleate compartment (35)

Genes whose perturbation gives this phenotype (7):
- adg1 (protein adg1): adg1delta (deletion, microscopy) PMID:15689498
- agn1 (cell wall glucan endo-1,3-alpha-glucosidase Agn1): agn1delta (deletion, microscopy) PMID:15689498
- eng1 (cell septum surface endo-1,3-beta-glucanase Eng1): eng1delta (deletion, microscopy) PMID:15689498
- ace2 (DNA-binding transcription factor Ace2): ace2delta (deletion, microscopy) PMID:15689498
- cdc2 (cyclin-dependent protein kinase Cdk1/Cdc2): cdc2-Y15F (amino_acid_mutation, Not assayed or wild type, microscopy) PMID:2682257
- adg3 (beta-glucosidase Adg3): adg3delta (deletion, microscopy) PMID:15689498
- adg2 (protein adg2): adg2delta (deletion, microscopy) PMID:15689498

Further genes annotated to more specific terms (247):
pic1, tfb1, vps32, par1, spa2, pck2, rad15, fas2, anp1, rfc2, spt20, fft3, cwh43, nuc2, grn1, ask1, ppb1, med7, scw1, clp1, cwf15, dhp1, hos2, mnn9, elp3,
med31, mid1, rst2, pog1, ucp3, cnb1, prp2, mog1, rga1, pos1, scn1, alp1, med18, sec3, pmk1, sec6, ceg1, pol1, alp4, vps4, alp21, spt8, sst4, mac1, rna14,
myo1, mkh1, mcs6, ain1, red1, brx1, rga7, saf2, ase1, prp16, rng8, spt5, smc5, sbp1, mzt1, pek1, kin1, atf1, myo51, dre4, med20, rpt2, plo1, mor2, mtf1,
nda3, pmo25, SPOM_SPBC3H7.05C, rqh1, imp2, lem2, klp3, cwf14, ppr10, top3, bgs4, mbx1, ckb1, ulp1, alp11, erg4, tho7, tbf1, srb7, rga8, rho4, bgs1, exo2, pom1, yam8,
myo2, rad26, scn2, sds22, chs2, rfc3, gef3, gtb1, nup211, cdc4, SPOM_SPAC11D3.06, int6, sst6, alp41, mpg1, apm1, cut9, rpa2, kgd1, pmc4, rgf2, snu4, spn2, cdt1, mph1,
uaf2, cbf12, sec9, cbf11, mcl1, rga5, spo20, naa25, mid2, spn4, lkh1, rpb7, pch1, skb15, red5, vps36, arp3, ppc89, fkh2, cut1, sid1, cka1, rgf3, ubc11, myp2,
orb6, cdc15, toe3, pps1, pmp1, rho1, cdc7, cdc8, mal3, erg2, cdc31, rng3, mrp1, cut8, pla1, atf21, mlo3, prf1, sgf73, fhl1, osh3, end4, lsd1, rpn12, pab1,
pmh1, spn1, noc3, rlc1, ssp1, crm1, ark1, nrm1, paa1, tef102, aps1, saf3, mob1, mis4, mde4, nak1, pxl1, cdc16, mms19, trs120, cut2, gyp10, adn3, cpc2, cut20,
stm1, rpo41, spt7, vps25, plb1, bir1, cyk3, med6, ppa2, atb2, mtr10, med15, lsd2, cdr2, alp6, med9, gon7, sak1, srb6, act1, pck1, pka1, spg1, sep1, rpn11,
cut12, rng2, ero12, rng9, byr4, mal2, tbc1, shk1, sbg1, rrn5, cut23, mcs2, spp2, sec10, nda2, sec8, csc1, pkd2, enp2, dad5, med8, its8
